Organism: Homo sapiens
Source: Harmonizome dataset DisGeNET Gene-Disease Associations
Set type: disease
Association: gene-disease associations curated from genetic association studies
Measurement: genetic association by data aggregation from genome-wide association and other genetic association studies

Genes (9):
BRAF, CDKN2A, EPHB2, MAP2K7, MAPK1, MKNK1, PTPA, RTEL1, TCHH

Set: Trichodysplasia Spinulosa
Link: https://www.disgenet.org/browser/0/1/0/C3267126
